Signature: StemCell_Wagner04_39genes
Species: Homo sapiens
Database: GeneSigDB
Description: Table 2. Genes down-regulated more 2-fold in the CD34+/CD38- fraction versus CD34+/CD38+ The Log2 ratios of (CD34+/CD38-) to (CD34+/CD38+) were the average values of 4 hybridizations in 2 experiments. Error estimate is given as SD. Probability of differential gene expression in relation to all high-quality signals was determined with the Student ttest. ATP indicates adenosine triphosphate; acyl-CoA  acyl-coenzyme A. * P < .005. † P < .05. ‡ P < .0005.
Tissue: Stem Cell
Study organism: Human
Platform: Custom cDNA Array
Source paper: PMID 15090461, Table21

Genes (35):
MKI67, IL7R, SLC11A2, PCNA, FCER1A, CREBRF, TRGC1, CCR1, KIF23, KIF15, CSF2RB, SLC27A2, KEL, IGLL1, CEP55, GINS2, DHRS9, PLEK, HDC, CD36, PCLAF, HLA-C, HGF, P2RX5, CPA3,
MSTN, KLF1, CHST2, ZWINT, ALOX5AP, CD38, CCNB2, HMMR, MPO, PAG1
